# MP_ABNORMAL_PHARYNGEAL_ARCH_DEVELOPMENT

Organism: Mus musculus
Source: MSigDB 2026.2.Mm, Mammalian Phenotype Ontology

abnormal formation of the of the transient structures of the embryo that develop into regions of the head, neck and ears

Members (7):
Ripply3, Hand1, Ift122, Mafb, Abi1, Traf7, Mbd4

Exact source: MP:0010395
